Organism: Caenorhabditis elegans
Source: Gene Ontology annotations
Aspect: biological process
Evidence codes: IBA biological aspect of ancestor

Genes annotated directly (1):
- cus-2 (17S U2 SnRNP complex component HTATSF1): involved in, IBA

GO term: protein localization to site of double-strand break
Any process in which a protein is transported to, or maintained at, a region of a chromosome at which a DNA double-strand break has occurred.
Identifier: GO:1990166
Synonyms: protein localisation to site of double-strand break; protein localization to double-strand break site; protein localization to site of DSB
Parent terms: is a protein localization to chromosome
